Disease: hereditary sensory and autonomic neuropathy type 1C
Species: Saccharomyces cerevisiae S288C
Database: Alliance of Genome Resources disease annotations
Description: A hereditary sensory and autonomic neuropathy type 1 that has material basis in heterozygous mutation in the SPTLC2 gene on chromosome 14q24.
Identifier: DOID:0070157
Synonyms: hereditary sensory and autonomic neuropathy, type IC; hereditary sensory and autonomic neuropathy, type IC, severe; hereditary sensory neuropathy type 1C; hereditary sensory neuropathy, type IC; HSAN1C; HSAN IC
Parent terms: is a hereditary sensory and autonomic neuropathy type 1
Evidence codes: IEA electronic annotation

Associated genes (1):
- LCB2 (serine C-palmitoyltransferase LCB2): implicated via orthology, IEA based on SPTLC2 (Hsa)
